Organism: Homo sapiens
Source: miEAA, miRWalk Organs mature

microRNAs (8):
- hsa-miR-146a-5p
- hsa-miR-146b-5p
- hsa-miR-155-5p
- hsa-miR-195-5p
- hsa-miR-198
- hsa-miR-214-3p
- hsa-miR-663a
- hsa-miR-9-5p

microRNA set: Monocytes
